Organism: Homo sapiens
Source: Enrichr library PFOCR Pathways 2023
Set type: genes read from a pathway figure of a published paper
Resource: https://pfocr.wikipathways.org/

Genes (9):
RIPK1 RIPK3 CYLD FADD TRADD TAB3 TNF TRAF2 TAB2

Gene set: PMC4915230 F1
Study: PMC4915230
